GO term: negative regulation of synaptic transmission, glutamatergic
Species: Gallus gallus
Database: Gene Ontology annotations
Description: Any process that stops, prevents, or reduces the frequency, rate or extent of glutamatergic synaptic transmission, the process of communication from a neuron to another neuron across a synapse using the neurotransmitter glutamate.
Identifier: GO:0051967
Synonyms: down regulation of synaptic transmission, glutamatergic; down-regulation of synaptic transmission, glutamatergic; downregulation of synaptic transmission, glutamatergic
Parent terms: is a negative regulation of synaptic transmission; is a regulation of synaptic transmission, glutamatergic
Regulates: negatively regulates synaptic transmission, glutamatergic
Aspect: biological process
Evidence codes: IBA biological aspect of ancestor; IEA electronic annotation

Genes annotated directly (2):
- ATAD1 (ATPase family, AAA domain containing 1): involved in, IEA
- DRD2 (dopamine receptor D2): involved in, IBA
